NONHSAG055368
Homo sapiens, miEAA, NPInter mature

microRNAs (9):
- hsa-miR-92a-1-5p
- hsa-miR-520f-3p
- hsa-miR-33b-3p
- hsa-miR-33a-3p
- hsa-miR-363-5p
- hsa-miR-25-3p
- hsa-miR-367-3p
- hsa-miR-92b-3p
- hsa-miR-204-3p
